Macropsychanthus grandiflorus: curated Gene Ontology annotations
Source: UniProt-GOA
Evidence codes: IDA direct assay; IPI physical interaction

carbohydrate binding (molecular function, GO:0030246)
- P08902 (Lectin alpha chain): enables, IDA PMID:10082964

identical protein binding (molecular function, GO:0042802)
- P08902: enables, IPI with UniProtKB:P08902 PMID:26226421
